Factor: CREB5 (cAMP responsive element binding protein 5)
Organism: Homo sapiens
Source: ChIP-Atlas target genes
Method: ChIP-seq peaks within 1 kb of the transcription start site, averaged over public experiments; at most 1,000 genes are listed

Genes ranked by mean peak score (821):
RBBP8NL, ALDH3B2, WDR74, GRHL2, UGT2B15, SPIC, TET3, SIRT4, CREB5, FAM107B, JUN, DNAJB4, TRMO, CIC, DUSP8, KMT2E, UGT2B10, DUSP10, ATF3, UGT2B11, CELSR3, ERP27, KLF6, ZNF595, TNFAIP1,
IFT20, RAB30, CDS1, TMPRSS11F, MYL6, JUND, GRHL1, DUSP16, RFX1, ATF6, SRI, HES4, RIMS1, DTNA, IGSF9, BSDC1, CBFA2T2, VWA3A, UBALD2, USP54, ACTR1B, UGT2B28, C12orf57, LRRC31, ACP3,
ZBTB10, OPLAH, ARIH1, SULT2B1, RPS6KL1, PUS10, KMT5C, ARHGAP28, PPP2R5B, TMEM140, PPFIBP2, BRD2, IQCN, SMARCD2, FAM53C, CDC25C, RAB11B, CFAP45, SREBF2, SNRPN, ENSA, TIPRL, H4C5, LTN1, CLCN3,
PPM1A, STX12, COL21A1, PPM1B, ZBTB21, GLYCTK, SOX4, PRSS23, EIF2AK2, ZNF24, NUDT18, EHF, NDUFAB1, SHTN1, MTRNR2L2, ATP8B1, FGL2, BMF, IBA57, SAXO2, EFL1, DNASE2B, PDAP1, BUD31, MTRNR2L8,
NAALADL2, SLC45A4, HOPX, STRA6, POGLUT3, ZC3H4, ZNF823, TFF1, DIPK1A, CMTR2, CHMP3, DCTN2, H2BC5, TTI2, DNPEP, ESYT1, NPAS4, RASEF, PROM2, POLDIP3, SHC4, PCDH1, KRT2, MRTFA, RASSF1,
FOSB, KICS2, DUSP1, CNKSR3, UBE2H, ADIPOQ, BDP1, SLC22A10, STX19, H4C8, TXNRD2, PPA1, UBAP1, CYP3A43, EXT1, CCNI, C9orf152, DNAJC27, FAM111B, COMMD1, XRN2, TMEM9, PPP2R5C, PUM3, CATSPER3,
PLA2G4B, PNN, DAAM1, RBM42, PPP6R3, KRT80, TNFRSF19, BTG2, UGT2B7, CTNND1, PDCD1LG2, CNTROB, SPAG9, CTNNA2, HAUS5, BCHE, MACROD1, NECTIN4, ARHGAP32, SEC24C, NF1, LRRC36, ACKR4, EPN3, TJP2,
LRRC8A, KYAT1, ADNP2, FOSL2, H3C2, FRRS1, UTP14C, ID1, TEAD1, CSNK1E, H2AC16, ARHGEF38, MAP3K13, RFFL, MEF2C, SIPA1L1, PRKG1, SPRED2, NOSTRIN, TCF3, TMPRSS13, TFAP2C, KLF11, RNF224, RNF44,
PNLIPRP3, SAV1, SLC35A4, APBB3, INPP5J, YWHAH, EEF2, CASC3, CYCS, KLC1, DDAH2, RCAN1, POLR2J3, BRINP3, ZBTB37, TBC1D9, LGALS12, ARG2, RALYL, CYTH1, ZNF547, TRAPPC2B, PRC1, PPARD, IQCK,
GTPBP2, PPIL2, TLE3, PRKCH, BDKRB2, RCCD1, MYBPHL, YTHDC2, ADRA1A, CD46, PPM1K, N4BP1, TMTC2, PMEPA1, JMJD1C, ADARB1, SHISA5, HIVEP1, XKR6, DUSP3, PACRG, YIF1A, GLYATL1, CHRNA1, RBBP5,
ADAMTS6, KCNN2, USP9X, KRTAP3-1, RALGAPA1, ATP5F1E, TMEM259, DDX42, CCDC47, PPFIA3, C19orf73, KLF9, RAPGEF2, SCGB2A1, CLPX, NR4A3, PTPRU, PTPRS, MAP9, H2BC15, H2AC15, FRMPD1, NREP, ZNF460, MALL,
ZBED3, NCKAP5, NUDT3, CEBPG, ZNF335, TRIM29, NFIB, ESR1, FSHB, CCDC80, HEXIM1, B3GAT3, RGS3, MTIF3, DOP1B, ZNF669, LRRC57, HAUS2, CSRP1, NUP42, CLEC2A, CBX8, NT5C2, TBL1X, MARCOL,
RPP14, HTD2, DHRS12, AP2B1, JOSD1, POLG2, FSCN1, ZSCAN31, NUP214, ADD3, SLC44A2, GSC, SLC30A10, PYCR1, DDX5, TMEM128, GAS2, RIOX2, NUTM2E, ELP1, ABITRAM, PRPF19, NAGLU, LETM2, ING4,
VPS37B, MAP1B, EIF1, CEP15, FRAT1, MLF2, LRRC23, AGT, SLITRK6, C5orf15, TEX50, FLRT3, ZNF22, DDX10, CAMTA1, BEST3, PAF1, GOLPH3, IRGM, CCNL1, REEP3, MESP1, RNF19A, IL20, ZNF121,
IRF2BPL, BEST1, SLC13A1, RHBDF1, LSMEM1, CXCL9, GRAMD2B, UMPS, MTUS1, GTF3C2, FAM220A, LZTR1, JMY, SMIM29, RELA, PA2G4, MBNL1, WHR1, DXO, CLDN8, COQ2, SPATA22, MAGOHB, GALNT11, RCE1,
FOXO3, ZZEF1, CYB5D2, LAMC1, TBC1D25, TSTD2, NCBP1, PTK2B, C1orf105, ARNT, GARIN5A, EMC10, IMPDH2, GCG, CAST, RPL24, RP1, RDH12, OSGEPL1, OGFOD2, AOPEP, TRIQK, IARS1, MPHOSPH10, MCEE,
CREM, SLC35F5, H4C15, H4C14, ZNF593, C1orf232, ATP11C, DNAH5, CD68, LUZP2, LRRC59, ATP5MC1, RPS29, DDIT3, BCL2L13, SGK1, SYN3, RPL27, HOMER1, RIMOC1, PABPC4L, SCAMP3, NEDD4L, WDR82, S100A13,
CHTOP, TSPAN31, ZNF687, STARD4, PKP2, MYH10, LRRN4, LIMCH1, CNDP2, IFT43, ACOT7, TRIM49D2, TRIM49D1, GLO1, OMA1, DAB1, MAP2K3, HTR3B, C9orf72, SPAG11B, SPAG11A, SAMD4A, EIF3F, LAD1, CCNB1IP1,
SEC23B, PHAX, CDC42SE1, PGM3, UBA5, LYG1, H1-2, SEMA3E, EIF2B5, ANAPC10, ABCE1, TM9SF4, PRAME, ELF3, LARP1, ABLIM1, SETD5, ING3, CSTF3, TMEM254, SYN1, KIAA0232, CA12, PER1, NAT2,
SREBF1, ANKRD28, SLC35A2, CXCL8, PEF1, STRIP1, TRIB1, OVOL2, LIMA1, NPPC, P2RX6, TOLLIP, DENND5A, RARB, BACC1, POFUT4, ECH1, MRPL40, KRT4, HIRA, EMC8, COX4I1, ZNF706, OTOR, DNAJB2,
CCDC124, OXSR1, ADK, TRPS1, WNT16, DUT, ZNF433, RGPD6, RGPD5, PTPN21, KLHL12, ANK1, ZNF438, PTPRB, FAM13A, MRPL54, CSPP1, APBA3, AGAP3, MATCAP2, ANLN, GABARAPL1, SENP8, QTMAN, RAB5IF,
OR10G2, PTHLH, LMO7, DIAPH1, RPL31, NADK, MYO1D, SRSF7, DNAJA2, CASQ1, BCL6, PPP2R2D, FAM131A, CSRNP3, ATP6V0A1, MRPS15, BZW2, WASHC3, USP17L5, USP17L30, USP17L29, USP17L28, USP17L27, USP17L26, USP17L25,
USP17L24, SCGB1A1, FETUB, RNF186, TMPRSS11E, NDC80, METTL4, BZW1, TIFA, C4orf36, UTP11, SIDT2, S100A8, RAPGEF4, LMNB1, DDX21, CLTB, PRKACB, TPD52L1, SORT1, MRPL55, GASK1B, C5orf46, TMEM54, SCG2,
FAM177A1, GANAB, UGT1A6, SHC2, MAGEA3, ARHGAP45, RAD23A, CTH, PSTK, PRKAA1, P4HB, MINDY4B, VGF, LAPTM4B, INPP4B, TM2D1, CUL7, KNL1, GADD45G, CMSS1, ZBTB5, BFSP1, ICA1L, CARD14, CAPN13,
LOC645177, IFRD1, LINC02909, KDM4A, ZNF483, SSBP2, PDLIM3, NNMT, NFATC2, DDO, C11orf24, RNF223, PAFAH1B1, KIF25, TRNT1, HSPB8, CROT, BLNK, AFAP1, RANBP9, OCIAD1, IGF1, CAMK2N2, RPRD1A, RARA,
INPP5A, KLK2, FAM193A, ZC3H10, ASTL, POM121L2, GZF1, FAM184B, CRTAM, SEPTIN9, PCDHB6, OSBPL6, ULBP1, TUBA1A, TTC16, SLC7A11, PTRH1, POU1F1, MAGEA6, SUN2, ATP10A, MED15, HEG1, GATA2, ZPBP,
ZBTB11, IQGAP2, CGNL1, TMEM184B, SCAMP4, DCUN1D5, ATP6V0E2, ADAT3, UFD1, GSTA4, GRB7, CDC45, AMMECR1L, SYCE2, RPL9, MTF1, LIAS, IFT57, SMARCA2, RFESD, NCAPH2, MAPKAPK5, LMF2, HCAR2, EVPL,
STK40, GALNT12, COX16, ARID4A, ZNF143, HTR5A, GRK6, ZCWPW1, SSTR5, MSANTD3, MEPCE, LTBR, HEBP2, DTX4, COMMD2, CIAO3, CCDC59, ARMCX3, SH3BP4, C1orf116, ZNF511, ZNF25, TUBGCP2, FAF1, WARS2,
TNFRSF12A, SIAH1, SECISBP2, RIPK4, KCNAB1, SDF2L1, ME1, TTC21B, TAF11, SLC14A2, BIRC2, SLCO1B3, PRCD, PLPP6, ALS2, TOMM40, RHOH, PARP2, IL33, TEX14, RAD51C, H4C11, CLSTN2, BLOC1S1, STRADA,
RPL5, PIWIL2, FHL1, CKS2, XIRP2, CENPW, PRRC2A, NBPF1, WFDC11, POLD1, MRPL53, C1orf174, SENP2, CPPED1, ABCA12, HSPB1, CRYGC, THAP7, SI, PEX11G, MXI1, ABRACL, TREX1, PRSS27, NR3C1,
BOD1L1, TSC22D2, EHMT1, KLHDC7A, MPP4, TAF10, CTXN2, BCAS2, POLR3E, MPV17, CSNK1D, ARLN, NRAS, MAPK1, ISG20, SETD1A, IFNGR1, TRIM48, DNAH12, TARP, SUPV3L1, KLRC4-KLRK1, KLRC4, ZNF182, SPACA5,
ANKRD44, SAMD9L, NOC4L, LRP2BP, SACK1E, DDX51, ANKRD37, RBKS, PABPN1, BCAR3, BABAM2, WDR44, TOP3B, SEMA3C, MSH4, MRPL1, SMIM15, RGL1, MST1, INHBA, STAP1, PAMR1, DNAJC9, NINJ1, PRR7,
CDC5L, SRRT, DYNC2I2, RBM47, RAB10, KRABD2, MED20, BYSL, ATP9B, ZNF561, NR1D2, NKIRAS1, RHOB, NME1-NME2, NME1, RRAS, UFC1, CENPN, NDUFB2, KPTN, ZFYVE27
